# LEVODOPA

Organism: Homo sapiens
Source: DGIdb

Targets (36):
- DBH (dopamine beta-hydroxylase): PharmGKB
- MT-CO1 (mitochondrially encoded cytochrome c oxidase I): NCI
- TRPV1 (transient receptor potential cation channel subfamily V member 1): NCI
- RECQL (RecQ like helicase): DTC
- FEN1 (flap structure-specific endonuclease 1): DTC
- BDNF (brain derived neurotrophic factor): NCI
- IL15 (interleukin 15): NCI
- SLC6A3 (solute carrier family 6 member 3): PharmGKB
- BAX (BCL2 associated X, apoptosis regulator): NCI
- POLK (DNA polymerase kappa): DTC
- POLH (DNA polymerase eta): DTC
- POLI (DNA polymerase iota): DTC
- EHMT2 (euchromatic histone lysine methyltransferase 2): DTC
- MAPK1 (mitogen-activated protein kinase 1): NCI
- MPHOSPH8 (M-phase phosphoprotein 8): DTC
- GPR143 (G protein-coupled receptor 143): agonist; GuideToPharmacology
- AGTR1 (angiotensin II receptor type 1): NCI
- DRD5 (dopamine receptor D5): TdgClinicalTrial
- NR4A1 (nuclear receptor subfamily 4 group A member 1): NCI
- APEX1 (apurinic/apyrimidinic endodeoxyribonuclease 1): DTC
- ADA (adenosine deaminase): NCI
- MAOB (monoamine oxidase B): NCI
- DRD3 (dopamine receptor D3): agonist; ChEMBL, PharmGKB, TdgClinicalTrial
- DRD1 (dopamine receptor D1): DTC, TEND, TdgClinicalTrial
- ADORA2A (adenosine A2a receptor): PharmGKB
- DRD4 (dopamine receptor D4): TdgClinicalTrial
- MTHFR (methylenetetrahydrofolate reductase): PharmGKB
- SLC22A1 (solute carrier family 22 member 1): PharmGKB
- DRD2 (dopamine receptor D2): TEND, TTD, TdgClinicalTrial
- BLM (BLM RecQ like helicase): DTC
- WRN (WRN RecQ like helicase): DTC
- CBX1 (chromobox 1): DTC
- KDM4A (lysine demethylase 4A): DTC
- KDM4E (lysine demethylase 4E): DTC
- DLG4 (discs large MAGUK scaffold protein 4): NCI
- HSD17B10 (hydroxysteroid 17-beta dehydrogenase 10): DTC
